# SKOR1 (SKI family transcriptional corepressor 1)

Organism: Homo sapiens
Source: ChEA3 tissue library, heart
Content: genes co-expressed with the factor in samples of this tissue

Co-expressed genes (300):
OR6M3P, AC007228.8, CEACAM20, YWHAEP7, CLDN34, IGKJ1, SLC6A21P, RP11-643G16.4, IFNG, ANKRD20A9P, RPS10P14, RP11-119H12.5, RP5-1059H15.1, GLUD1P6, IMPA1P1, TPTE2, RP11-402G3.3, CTD-2649C14.1, CSAG2, RP11-74M13.5, RP11-6B6.3, XXBAC-BPG32J3.20, AC073135.8, CICP6, ZNF705EP,
RP11-128B16.5, RPL7P42, OFD1P6Y, TRGV1, AC131097.4, NUS1P2, AC098826.5, UBE2L4, PTP4A1P6, RP11-347H15.5, RPL23AP51, LYPD8, AC114737.3, HMGN2P15, AC138028.1, RP11-605P22.1, RP13-210D15.4, NBPF5P, CTC-459F4.6, IGHE, TRGV4, TRGV2, RP4-803A2.2, SFTA2, ZP3RP,
LDC1P, FAM187B2P, ALDH3A1, KRT18P12, RP11-193F5.4, TP53TG3, HMGN2P20, TRIM26BP, RP11-702H23.2, DPPA2P4, RP11-23J9.6, AC010731.4, RP11-506B6.7, RP11-346M5.1, RP11-464D20.2, KRT8P47, RP11-404P21.9, TRBV27, TEX12, TSGA13, PLA2G4E, BMS1P21, TMEM238L, SLC25A24P1, RP11-680E19.1,
CTC-295J13.3, SCGB1A1, RP11-157L3.6, RASA4DP, DRC11L, AC000095.12, KRT6C, SAPCD1, IL36RN, TRGV5, RP11-848G14.2, CDRT15P1, FAM3D, DFFBP1, SCEL, LY6D, TRPM5, RP11-141C7.5, AP002884.2, KCNE2, RP11-262H14.11, ULK4P1, SPDYE18, RP11-403P17.5, PTPRVP,
FAM91A3P, RSU1P2, RPL23AP74, MT1DP, PFN1P3, AC009120.3, DEFB109B, ZNF705A, F11, RP11-84A14.6, PA2G4P4, RFPL1, SNX18P26, RP11-77K12.5, TMEM191B, WEE2, OR2A42, AC018735.1, ANKRD18DP, NYAP2, TEX21P, OR8T1P, GPR79P, SAA4, RP11-73B2.6,
DEFB109D, SIGLEC16, RP11-613H2.1, ADAD2, RNASE3, GCSHP3, RP11-382B18.5, RP11-131M6.1, RP11-495P10.10, RP11-204M4.2, OR4N2, AC005752.10, ALDH3B2, RP11-6L6.2, HLA-J, FAM238A, RP4-614O4.11, LGALS9B, NUPR2, CALHM6, SMIM2, GOLGA8M, RP11-403I13.4, LA16C-60H5.7, RP11-145E5.5,
ZBTB32, RP11-211N8.3, KRT4, HCG27, CLEC20A, LGALS9C, CD48, AC010642.2, PRSS51, NCOR1P1, ACKR5, CH17-478G19.2, RPL13AP6, ST3GAL1P1, RP11-885B4.2, RP11-343C2.7, RP11-755J8.1, TRDC, OR52H2P, TTC36, COX7BP2, AC007272.3, SFTA3, AC005838.2, RP11-119F19.4,
MEI4, RP3-511B24.5, CTD-2285G11.1, UGT1A6, DPYS, HCG22, PKD1L3, PINK1, RP11-454P7.3, OR2A1, CPHL1P, AC090958.5, AC005255.3, AC213203.1, PARP4P3, SMURF2P1, KRT13, DNAAF19, SEPTIN14P19, C4BPA, RP11-1221G12.2, BMS1P22, PGBD4P3, DMBT1, KRT6A,
ENO4, FAM25A, RNASE2, TAT, AC130709.1, PRSS21, MUC22, AC073464.7, PPP1R2P1, RP11-343C2.9, GS1-600G8.4, GLUD1P2, FTCDNL1, NPM1P23, PDZK1P1, RP11-64C12.3, CCDC179, AKR1C8, RP11-506K19.1, NR2E3, RP11-690I21.3, LRCOL1, TP53TG3D, CDR1, YTHDF3,
AGAP13P, UBE2U, OR5BK1P, SAA2-SAA4, ULK4P2, XX-FW81066F1.2, ENPP7P4, CCDC175, RP11-104G3.2, RP11-478C6.2, ACOT6, REG3G, TMED6, RP11-50E11.2, SYNJ2BP-COX16, RP11-475I24.9, EEF1DP2, PPP1R42, MISFA, CTD-2547E10.6, LGALS17A, C1QTNF9B, BMS1P12, C20orf204, RNASE7,
KRT5, AC144568.4, INHCAP, FAM25BP, AC016582.2, RP11-795F19.5, OR6U2P, VPS11, MIPEPP3, SUGT1P1, MKRN3, RP11-741G21.1, CCDC192, RP11-456N14.6, RPL23AP1, SIGLEC6, RP11-213G2.1, ZNF839P1, UBE2Q2P11, AC007389.1, RPS21P4, CEP164P1, RP11-407P15.1, AQP2, ADAM20P1,
CTXN2, RBBP4P2, AC025263.3, RP11-106M3.2, RP11-1305N21.3, RP11-553K23.2, RP5-1173I20.1, RP11-182J1.14, RP11-267J23.4, ULK4P3, RP11-346J10.2, NBEAP1, LINC00674, ATE1OSP, SUGT1P3, CYP4F2, RP11-32B5.2, BCAS1, BP-2171C21.2, ERLEC1P1, RP3-465N24.5, AC243587.1, HMGN2P5, SRD5A2, RP11-497H16.7
